Organism: Homo sapiens
Source: ChEA3, Enrichr query co-occurrence library
Content: the 300 genes that most often appear with the factor in gene lists submitted for enrichment analysis

Co-occurring genes (299):
NCOA3 EGR1 BHLHE40 DDR2 DLEC1 PXDN HOOK2 FGFR1 PTP4A3 SERPINB8 LRIG1 AURKB DPYSL2 HOOK1 PCDHGA5 CHD6 CCN2 PDPK1 PIGU TIMP3 FANCA PCDHB16 VSIG2 ZNF470 CELSR1
NRP1 CCND1 SOCS2 ATF3 TXNIP CDKN1A MRTFA MAP1B CCND2 PRNP KLF4 FOS CADPS2 NR4A1 PLPPR3 PLK2 AHNAK COLEC11 PEG3 JUN ITGA6 KLF6 THBS1 CACNA1A GDF15
VIM MYO5A FZD9 ZBTB16 PGF TSC22D3 STC2 FBN1 BCL2 CRIM1 SGK1 ZNF528 ITPR1 VEGFA TCF7L2 AKAP12 TINAGL1 CCDC80 DPYSL3 ZNF471 SGK3 NIBAN1 CXCL10 GADD45A FADS1
CYP1B1 SLC2A3 NFIB SMIM29 CDH2 VLDLR TNS1 ENPP2 MMP2 EDNRB KLF12 ABCA1 GAS7 MAFF HHAT LPAR1 DMTF1 POLR1G KLF7 CHEK2 ZSCAN18 COL6A2 ZFP36L1 MEST LMO7
NREP PTPRS SULF2 IRS2 SORL1 BACH2 PDE4B ENC1 TNFRSF19 MYC SOAT2 HECA SOX11 FBN2 AKT3 FAT4 MTUS1 F2R LTBP1 SLC8A1 TIMP2 TFPI GADD45B DUSP4 ANK3
GJA1 CXCR4 POLR1B LPL HYAL1 GPRASP1 BCL6 ZNF667 PTGS2 LOXL2 CCN1 EMP1 OSER1 ZFP37 LGALS12 NEDD9 KLHL24 LIFR MCAM PLXNA2 MEIS2 MAF NT5E LGALS3 KLF10
STAT1 IFIH1 MLF2 PRSS23 ARRDC3 CREBRF RASSF2 DST PDE4DIP POPDC1 IGFBP5 ZEB2 MELTF KIT KLF2 PIK3R1 PLXDC2 PDGFC RHOB GPNMB IRS1 PTPRU TNFAIP3 DUSP12 IGF1R
NID2 SATB1 CHAC1 PEG10 SLC7A5 PRICKLE1 ZNF568 ITM2C COL5A1 ZFP30 NDRG1 ABCB1 OLFM1 SLC7A11 VCAN DOCK9 PTPRM CD44 BTG2 DSEL RUNX1T1 CAV1 EFNB2 SYNE1 ALCAM
FEM1C POLR2D BCAT1 SLCO3A1 EPAS1 ZEB1 IFIT3 NAV1 PTPN14 NFIA GEM PER3 ANK1 ARID5B KCTD12 ICAM1 CFH PITRM1 FLRT2 MTSS1 PLPP3 GNG11 ZFHX3 RORA CDON
EBF1 GADD45G PCDH9 ADAMTS1 RGS2 HDAC9 PDE4D NID1 TGFBI GHR COLEC12 EFNA2 NEGR1 CNN3 SFRP1 SYNJ2 KCNQ5 TGFB2 NBEA PRKCSH PDGFRA COL4A2 DMD BASP1 ANGPTL4
PSAT1 MME TSHZ3 DKK3 NCAM1 CSTB FN1 CA2 MEGF6 ID3 SLIT2 ARHGAP24 SAMD9L LTBP4 RAB34 CORO2B NEDD4L ADHFE1 DNPEP PBX1 NPPC HIVEP3 CDK6 MYADM L1CAM
NUAK1 ABTB3 HSPA2 IL6ST NFKBIZ HBEGF APBB2 FOSL2 ARRDC4 APOE ANXA2 LHFPL6 CAMK2D S1PR1 GBP2 TRAF3 CXXC1 HTRA1 MRC2 PTPRE FRMD4A MAFB CPA4 KANK1

Transcription factor: ZFP28 (ZFP28 zinc finger protein)
